Curated Gene Ontology annotations of one organism
Evidence codes: ISS sequence or structural similarity

S-(hydroxymethyl)glutathione dehydrogenase (NAD+) activity (molecular function, GO:0106322)
- frmA (S-(hydroxymethyl)glutathione dehydrogenase): enables, ISS

S-(hydroxymethyl)glutathione dehydrogenase (NADP+) activity (molecular function, GO:0106321)
- frmA: enables, ISS

S-nitrosoglutathione reductase (NADH) activity (molecular function, GO:0080007)
- frmA: enables, ISS

alcohol dehydrogenase (NAD+) activity (molecular function, GO:0004022)
- frmA: enables, ISS

cytoplasm (cellular component, GO:0005737)
- frmA: located in, ISS

Organism: Photobacterium damselae subsp. piscicida
